testicular lymphoma
Homo sapiens, Alliance of Genome Resources disease annotations

Identifier: DOID:12253
Synonyms: lymphoma of the testis; malignant lymphoma of testis
Parent terms: is a lymphoma; is a testicular cancer
Evidence codes: IGI genetic interaction

Associated genes (1):
- MYD88 (MYD88 innate immune signal transduction adaptor): implicated, IGI PMID:28868954
